# denys-drash syndrome

Organism: Homo sapiens
Source: Harmonizome dataset DISEASES Text-mining Gene-Disease Association Evidence Scores
Set type: disease
Association: gene-disease associations from automated text-mining of biomedical literature
Measurement: association by text-mining

An autosomal dominant disease that is characterized by the association of diffuse mesangial sclerosis (DMS), male pseudohermaphroditism with a 46,XY karyotype, and nephroblastoma that derives_from an abnormality in the WT1 gene (Wilms' tumor suppressor gene). (Human Disease Ontology, DOID_3764)

Genes (52):
- WT1 (WT1 transcription factor)
- YIPF2 (Yip1 domain family member 2)
- KLF10 (KLF transcription factor 10)
- MECOM (MDS1 and EVI1 complex locus)
- ZNF274 (zinc finger protein 274)
- SRSF6 (serine and arginine rich splicing factor 6)
- YIPF4 (Yip1 domain family member 4)
- ZKSCAN7 (zinc finger with KRAB and SCAN domains 7)
- SRY (sex determining region Y)
- YIPF1 (Yip1 domain family member 1)
- NPHS1 (NPHS1 adhesion molecule, nephrin)
- PAWR (pro-apoptotic WT1 regulator)
- PDGFA (platelet derived growth factor subunit A)
- ZNF79 (zinc finger protein 79)
- SYNPO (synaptopodin)
- CD2AP (CD2 associated protein)
- NPHS2 (NPHS2 stomatin family member, podocin)
- NR5A1 (nuclear receptor subfamily 5 group A member 1)
- ZNF501 (zinc finger protein 501)
- ZNF763 (zinc finger protein 763)
- ZNF569 (zinc finger protein 569)
- ZNF629 (zinc finger protein 629)
- ZNF44 (zinc finger protein 44)
- BCL6B (BCL6B transcription repressor)
- AMHR2 (anti-Mullerian hormone receptor type 2)
- PAX2 (paired box 2)
- IGF2 (insulin like growth factor 2)
- EGR1 (early growth response 1)
- HLA-DMA (major histocompatibility complex, class II, DM alpha)
- IGFBP4 (insulin like growth factor binding protein 4)
- ZNF436 (zinc finger protein 436)
- CCNG1 (cyclin G1)
- COL5A1 (collagen type V alpha 1 chain)
- SDC2 (syndecan 2)
- NR0B1 (nuclear receptor subfamily 0 group B member 1)
- AMH (anti-Mullerian hormone)
- SCEL (sciellin)
- HTN3 (histatin 3)
- COL4A4 (collagen type IV alpha 4 chain)
- SRSF2 (serine and arginine rich splicing factor 2)
- FEN1 (flap structure-specific endonuclease 1)
- ACTN4 (actinin alpha 4)
- RFXANK (regulatory factor X associated ankyrin containing protein)
- CYP21A2 (cytochrome P450 family 21 subfamily A member 2)
- VEGFA (vascular endothelial growth factor A)
- LATS1 (large tumor suppressor kinase 1)
- ATRX (ATRX chromatin remodeler)
- SRSF1 (serine and arginine rich splicing factor 1)
- COL4A3 (collagen type IV alpha 3 chain)
- HSD17B1P1 (hydroxysteroid 17-beta dehydrogenase 1 pseudogene 1)
- COL4A5 (collagen type IV alpha 5 chain)
- HSD3B1 (hydroxy-delta-5-steroid dehydrogenase, 3 beta- and steroid delta-isomerase 1)
